Basilicata-Akhtar syndrome
Rattus norvegicus, Alliance of Genome Resources disease annotations

A syndromic X-linked intellectual disability characterized by global developmental delay apparent from infancy, feeding difficulties, hypotonia, and poor or absent speech that has material basis in hemizygous or heterozygous mutation in the MSL3 gene on chromosome Xp22.2.

Identifier: DOID:0111838
Synonyms: INTELLECTUAL DEVELOPMENTAL DISORDER, X-LINKED, SYNDROMIC, 36; MRXS36; MRXSBA; MSL3-RELATED CONDITION; syndromic X-linked mental retardation 36; syndromic X-linked mental retardation, Basilicata-Akhtar type
Parent terms: is a syndromic X-linked intellectual disability
Evidence codes: IEA electronic annotation

Associated genes (1):
- Msl3 (MSL complex subunit 3): implicated via orthology, IEA based on MSL3 (Hsa)
